GO term: lysosome
Organism: Macaca mulatta
Source: Gene Ontology annotations
Aspect: cellular component
Evidence codes: IBA biological aspect of ancestor; IEA electronic annotation; ISS sequence or structural similarity
A small lytic vacuole that has cell cycle-independent morphology found in most animal cells and that contains a variety of hydrolases, most of which have their maximal activities in the pH range 5-6. The contained enzymes display latency if properly isolated. About 40 different lysosomal hydrolases are known and lysosomes have a great variety of morphologies and functions.
Identifier: GO:0005764
Parent terms: is a lytic vacuole
Child terms with annotated genes: lysosomal membrane (287); primary lysosome (19); secondary lysosome (18); endolysosome (19); mast cell granule (3); lysosomal lumen (34); cytolytic granule (12); UDP-N-acetylglucosamine-lysosomal-enzyme N-acetylglucosaminephosphotransferase complex (1)

Genes annotated directly (14):
- MLC1 (modulator of VRAC current 1): located in, ISS
- GLB1 (galactosidase beta 1): located in, IEA | is active in, IBA; IEA
- HYAL1 (hyaluronidase 1): located in, IEA; ISS | is active in, IEA
- CD34 (CD34 molecule): located in, ISS
- SPNS1 (SPNS lysolipid transporter 1, lysophospholipid): is active in, IEA | located in, IEA
- LOC697670 (endosome/lysosome-associated apoptosis and autophagy regulator 1): colocalizes with, IBA
- LOC700142 (endosome/lysosome-associated apoptosis and autophagy regulator 1): colocalizes with, IBA
- APRT (adenine phosphoribosyltransferase): located in, IEA | is active in, IEA
- CHMP2B (charged multivesicular body protein 2B): colocalizes with, IEA
- PLD4 (phospholipase D family member 4): located in, IEA | is active in, IEA
- MYO5A (myosin VA): colocalizes with, IEA
- PLD3 (phospholipase D family member 3): is active in, IEA | located in, IEA
- RAMP3 (receptor activity modifying protein 3): colocalizes with, IEA
- LOC719235: is active in, IBA | located in, IEA; ISS

Genes annotated directly: located in, IEA (173):
A0A1D5R1S8, ABCA2, ABCA5, ABCB9, ACE, ADA, ANK2, ANK3, ANKRD27, ARL8B, ARRDC3, ARSA, ARSG, ARSK, ASAH1, ATP13A2, ATP6AP2, BACE1, BCL10, C9orf72, CALCRL, CAPN1, CAPN2, CD164, CD1D,
CD63, CD68, CD74, CHID1, CHIT1, CLN5, CLTA, CLTC, CPQ, CREG1, CRYAB, CTBS, CTNS, CTSA, CTSF, CTSG, CTSL, CTSO, CTSS, CTSV, CTSZ, CYB561A3, DNASE2, DNASE2B, DTX3L,
EGFL8, FUCA1, GAA, GABARAP, GALNS, GBA1, GGA3, GLA, GM2A, GPC3, GRN, GUSBA, HAS2, HCK, HPS4, HPSE, HYAL3, IDUA, IFNAR1, IL4I1, ITM2C, KCMF1, KCNQ1, KLHL22, LAMP1,
LAMP2, LAMP3, LAMP5, LAPTM4B, LAPTM5, LARS1, LDLR, LGMN, LMBRD1, LOC106996453, LRRK2, MAMU-DRA, MANBA, MARCHF3, MCOLN1, MEAK7, MFSD12, MFSD8, MPO, MTOR, NAAA, NAGA, NBR1, NCSTN, NPC1,
NPC2, NPRL3, PCYOX1, PDE1C, PIP4K2A, PLBD1, PLBD2, PLD1, PLEKHM1, PRDX6, PSAPL1, PSEN2, RAB38, RB1CC1, RNF152, ROGDI, RPS6KC1, RPTOR, RUFY4, SCARB2, SCARF2, SFTPB, SHKBP1, SIAE, SLC11A1,
SLC35F6, SLC38A9, SLC48A1, SLCO2A1, SNX1, SNX14, SNX16, SNX6, SORT1, SPG11, SQSTM1, SRC, STX7, SYT11, TCIRG1, TFRC, TLR7, TLR9, TMEM106B, TMEM192, TMEM25, TMEM9, TMEM97, TNFAIP3, TPCN2,
TRIM17, TRIM29, TRIP10, TRPM2, TRPV3, TSC2, UNC13D, UVRAG, VMA22, VOPP1, VPS13C, VPS16, VPS18, VPS26A, VPS36, VPS41, WDR45B, WDR48, WWOX, YWHAH, ZFYVE26, ZNRF1, ZNRF2

Genes annotated directly: located in, IEA | is active in, IBA (19):
AP5M1, CTSB, CTSD, DPP7, DRAM1, FYCO1, GALC, GLMP, HEXA, IFI30, LAMTOR4, PPT2, PRCP, PSAP, RAB7A, RAB7B, RRAGB, RRAGD, SIDT2

Genes annotated directly: is active in, IBA (9):
- NEU2 (neuraminidase 2)
- RAB9B (RAB9B, member RAS oncogene family)
- MAN2B2 (mannosidase alpha class 2B member 2)
- ACP2 (acid phosphatase 2, lysosomal)
- NEU3 (neuraminidase 3)
- SIDT1 (SID1 transmembrane family member 1)
- MARCHF1 (membrane associated ring-CH-type finger 1)
- LYST (lysosomal trafficking regulator)
- SLC17A5 (solute carrier family 17 member 5)

Genes annotated directly: is active in, IBA | located in, IEA (32):
- A0A5F8AJF2
- AGA (aspartylglucosaminidase)
- AP5S1 (adaptor related protein complex 5 subunit sigma 1)
- CLN3 (CLN3 lysosomal/endosomal transmembrane protein, battenin)
- CST7 (cystatin F)
- CTSC (cathepsin C)
- EPDR1 (ependymin related 1)
- EPG5 (ectopic P-granules 5 autophagy tethering factor)
- GNS (glucosamine (N-acetyl)-6-sulfatase)
- HEXB (hexosaminidase subunit beta)
- IDS (iduronate 2-sulfatase)
- LAMTOR5 (late endosomal/lysosomal adaptor, MAPK and MTOR activator 5)
- LOC114674079
- MAN2B1 (mannosidase alpha class 2B member 1)
- MARCHF8 (membrane associated ring-CH-type finger 8)
- MFSD1 (major facilitator superfamily domain containing 1)
- NEU1 (neuraminidase 1)
- NEU4 (neuraminidase 4)
- PLA2G15 (phospholipase A2 group XV)
- PLEKHF1 (pleckstrin homology and FYVE domain containing 1)
- PPT1 (palmitoyl-protein thioesterase 1)
- PRSS16 (serine protease 16)
- RAB9A (RAB9A, member RAS oncogene family)
- RRAGA (Ras related GTP binding A)
- RRAGC (Ras related GTP binding C)
- SGSH (N-sulfoglucosamine sulfohydrolase)
- SMPD1 (sphingomyelin phosphodiesterase 1)
- TMEM175 (transmembrane protein 175)
- TMEM59 (transmembrane protein 59)
- TPP1 (tripeptidyl peptidase 1)
- UNC93B1 (unc-93 homolog B1, TLR signaling regulator)
- VPS33A (VPS33A core subunit of CORVET and HOPS complexes)

Genes annotated directly: located in, IEA; ISS (8):
- INSR (insulin receptor)
- CTSK (cathepsin K)
- HYAL2 (hyaluronidase 2)
- CTSH (cathepsin H)
- CXCR4 (C-X-C motif chemokine receptor 4)
- RNASE6 (ribonuclease A family member 6)
- IL1B (interleukin 1 beta)
- PCSK9 (proprotein convertase subtilisin/kexin type 9)

Genes annotated directly: is active in, IEA (12):
BORCS5 BORCS7 COL6A1 DBNDD2 HYAL4 IRGQ LIPA MAPKAP1 MFSD2A RICTOR RNF167 TMEM163

Further genes annotated to more specific terms (249):
A0A1D5QK65, A0A5F7Z9Q7, A0A5F8A6J7, A0A5F8AH36, A0A5F8AH81, A0A5F8AMA2, A0A5F8ASX1, ABCB6, ABCD1, ABCD4, ABHD6, ACAN, ADAM8, ANXA11, ANXA2, ANXA6, AP2A1, AP2A2, ARF1, ARF5, ARF6, ARL8A, ATG16L1, ATG9A, ATP10B,
ATP1A1, ATP1B1, ATP6AP1, ATP6V0D1, ATP6V0D2, ATP6V1A, ATP6V1D, ATP6V1E1, ATP6V1G1, ATRAID, AZU1, B2M, BCAN, BORCS8, BRI3, CALR, CD1B, CDIP1, CEP192, CHMP1B, CHMP2A, CHMP3, CHMP4A, CHMP4B, CHMP4C,
CHMP5, CHMP6, CHMP7, CLCN3, CLCN4, CLCN5, CLCN6, CLCN7, CLNK, CUBN, CXCR2, DEPDC5, DEPTOR, drb1, ELANE, F7DKI0, F7E5P0, FASLG, FCMR, FFAR4, FLCN, FNIP1, FNIP2, FTH1, FTL,
FUCA2, GNLY, GNPTG, GPC1, GPC2, GPC4, GPC5, GPC6, GPR137, GPR137B, GPR137C, GPR143, GPR155, GZMA, GZMB, GZMM, HPS6, HSPA8, ITFG2, KCNK6, KICS2, LAMTOR1, LAMTOR2, LAMTOR3, LAPTM4A,
LITAF, LITAFD, LOC100428435, LOC100429241, LOC106994601, LOC106995642, LOC114670534, LOC705588, LRBA, LRRC8A, LRRC8E, M6PR, MAMU-DMA, MAMU-DOA, MAMU-DOB, MAMU-DPA, Mamu-DPA1, MAMU-DQB1, MAMU-DRB1, MAMU-F, MAP1LC3A, MARCHF2, MCOLN2, MCOLN3, MIOS,
MITF, MLST8, MPEG1, MROH1, MYO7A, NAGLU, NCAN, NCOA4, NKG7, NPRL2, NSG1, OCA2, OCLN, OSBPL10, OSBPL11, OSBPL9, OSTM1, P2RX4, PDGFRB, PIK3C3, PIP4P1, PIP4P2, PLA2G4E, PLEKHM2, POMK,
PRF1, PRKCD, PRMT1, RAB12, RAB30, RAB39A, RAB39B, RAB44, RAP2A, RAPGEF6, RASEF, RHEB, RMC1, RNASET2, RNF13, RNF183, RNF19B, SAR1A, SAR1B, SEC13, SEH1L, SERPINB1, SESN2, SLC11A2, SLC12A9,
SLC15A3, SLC15A4, SLC17A9, SLC26A11, SLC29A3, SLC2A6, SLC30A10, SLC30A2, SLC30A3, SLC30A4, SLC31A2, SLC37A3, SLC38A7, SLC39A14, SLC39A8, SLC3A2, SLC45A1, SLC46A3, SLC49A4, SLC66A1, SLC66A1L, SLC7A11, SNAP23, SNRNP70, SPAAR,
SPAG9, SPPL2A, SPPL2B, SPPL2C, SRGN, STING1, STX17, STX3, STXBP2, SYT7, SZT2, TAB2, TASL, TBC1D7, TECPR1, TFE3, TFEB, TIAL1, TLR8, TM4SF5, TM6SF1, TM9SF1, TMBIM1, TMEM106A, TMEM165,
TMEM44, TMEM63A, TMEM63B, TMEM63C, TMEM79, TMEM9B, TPCN1, TRIM23, TRPM7, TSC1, TSPAN1, UBA1, UBXN6, VAMP7, VAMP8, VCAN, VPS11, VPS13A, VPS33B, VPS39, VTI1B, WDR24, WDR59, WDR81
